negative regulation of prostaglandin biosynthetic process
Gallus gallus, Gene Ontology annotations

Any process that stops, prevents, or reduces the frequency, rate or extent of the chemical reactions and pathways resulting in the formation of prostaglandin.

Identifier: GO:0031393
Synonyms: down regulation of prostaglandin biosynthetic process; down-regulation of prostaglandin biosynthetic process; downregulation of prostaglandin biosynthetic process; negative regulation of prostaglandin anabolism; negative regulation of prostaglandin biosynthesis; negative regulation of prostaglandin formation
Parent terms: is a regulation of prostaglandin biosynthetic process; is a negative regulation of fatty acid biosynthetic process
Regulates: negatively regulates prostaglandin biosynthetic process
Aspect: biological process
Evidence codes: IEA electronic annotation

Genes annotated directly (2):
- PIBF1 (progesterone immunomodulatory binding factor 1): involved in, IEA
- SIRT1 (sirtuin 1): involved in, IEA
